AMP biosynthetic process (GO:0006167)
Mus musculus, miEAA, GO Annotations indirect mature

microRNAs (15):
- mmu-miR-124-3p
- mmu-miR-149-5p
- mmu-miR-1896
- mmu-miR-3064-5p
- mmu-miR-3085-3p
- mmu-miR-3110-5p
- mmu-miR-329-3p
- mmu-miR-3473d
- mmu-miR-362-3p
- mmu-miR-466i-3p
- mmu-miR-5125
- mmu-miR-653-5p
- mmu-miR-674-5p
- mmu-miR-704
- mmu-miR-9-5p
